cargo adaptor activity
Homo sapiens, Gene Ontology annotations

Binding directly to the structural scaffolding elements of a vesicle coat (such as clathrin or COPII), and bridging the membrane, cargo receptor, and membrane deformation machinery.

Identifier: GO:0140312
Parent terms: is a protein-macromolecule adaptor activity
Child terms with annotated genes: clathrin-cargo adaptor activity (21)
Aspect: molecular function
Evidence codes: IBA biological aspect of ancestor; IDA direct assay; IEA electronic annotation; IPI physical interaction; NAS non-traceable author statement

Genes annotated directly (10):
- GOLPH3 (golgi phosphoprotein 3): enables, IDA (part of protein targeting to Golgi apparatus) PMID:34473204; IBA; IEA
- GGA3 (golgi associated, gamma adaptin ear containing, ARF binding protein 3): enables, IDA (has input LAPTM5; part of protein targeting to lysosome) PMID:17116753
- VPS29 (VPS29 retromer complex component): contributes to, IBA
- GOLPH3L (golgi phosphoprotein 3 like): enables, IDA (part of protein targeting to Golgi apparatus) PMID:34473204; IBA; IEA
- STON1 (stonin 1): enables, IEA
- GABARAPL1 (GABA type A receptor associated protein like 1): enables, IPI with STBD1 PMID:21893048
- AP4E1 (adaptor related protein complex 4 subunit epsilon 1): enables, IBA
- VPS35 (VPS35 retromer complex component): contributes to, IBA
- SEC24C (SEC24 homolog C, COPII component): enables, IDA (has input STING1; has input COPII vesicle coat; part of endoplasmic reticulum to Golgi vesicle-mediated transport) PMID:41887218
- COG3 (component of oligomeric golgi complex 3): enables, IBA

Complexes and other annotated entities (13):
- Ubiquitous AP-3 Adaptor complex, sigma3b variant: enables, NAS PMID:9545220
- Ubiquitous AP-1 Adaptor complex, sigma1b variant: enables, NAS PMID:15377783
- Neuronal AP-3 Adaptor complex, sigma3a variant: enables, NAS PMID:9545220
- AP-2 Adaptor complex, alpha2 variant: enables, NAS PMID:15941406
- AP-5 Adaptor complex: enables, NAS PMID:22022230
- AP-2 Adaptor complex, alpha1 variant: enables, NAS PMID:15941406
- BLOC-2 complex: enables, NAS PMID:25189619
- Ubiquitous AP-1 Adaptor complex, sigma1c variant: enables, NAS PMID:15377783
- Ubiquitous AP-3 Adaptor complex, sigma3a variant: enables, NAS PMID:9545220
- Endothelial AP-1 Adaptor complex, sigma1a variant: enables, NAS PMID:27057418
- AP-4 Adaptor complex: enables, NAS PMID:10436028
- Ubiquitous AP-1 Adaptor complex, sigma1a variant: enables, NAS PMID:15377783
- Neuronal AP-3 Adaptor complex, sigma3b variant: enables, NAS PMID:9545220

Further genes annotated to more specific terms (20):
AP2A2 DAB2 AP1G1 LDLRAP1 HIP1R AP3M2 AP1S1 AP2A1 AP2S1 STON2 AP1G2 AP1S3 HIP1 AP3M1 AP2M1 AP2B1 AP4M1 AP1S2 AP1M2 AP1M1
